GO term: neurotrophin receptor activity
Species: Xenopus laevis
Database: Gene Ontology annotations
Description: Combining with a neurotrophin, any of a family of growth factors that prevent apoptosis in neurons and promote nerve growth, and transmitting the signal to initiate a change in cell activity.
Identifier: GO:0005030
Parent terms: is a signaling receptor activity
Aspect: molecular function
Evidence codes: IEA electronic annotation

Genes annotated directly (2):
- ntrk1.L (neurotrophic receptor tyrosine kinase 1 L homeolog): enables, IEA
- ntrk3.L (neurotrophic receptor tyrosine kinase 3 L homeolog): enables, IEA
